# PBXIP1

Organism: Homo sapiens
Source: miEAA, NPInter mature

microRNAs (39):
- hsa-miR-103a-2-5p
- hsa-miR-107
- hsa-miR-128-3p
- hsa-miR-138-2-3p
- hsa-miR-142-3p
- hsa-miR-148a-3p
- hsa-miR-148b-3p
- hsa-miR-152-3p
- hsa-miR-153-3p
- hsa-miR-1915-3p
- hsa-miR-19a-3p
- hsa-miR-19b-1-5p
- hsa-miR-19b-2-5p
- hsa-miR-2116-3p
- hsa-miR-2355-5p
- hsa-miR-27a-3p
- hsa-miR-27b-3p
- hsa-miR-2861
- hsa-miR-3142
- hsa-miR-3145-3p
- hsa-miR-3151-5p
- hsa-miR-3155a
- hsa-miR-4254
- hsa-miR-4268
- hsa-miR-4297
- hsa-miR-4299
- hsa-miR-448
- hsa-miR-484
- hsa-miR-486-3p
- hsa-miR-489-3p
- hsa-miR-496
- hsa-miR-519a-3p
- hsa-miR-519b-3p
- hsa-miR-519c-3p
- hsa-miR-586
- hsa-miR-589-3p
- hsa-miR-607
- hsa-miR-635
- hsa-miR-762
